# receptor localization to non-motile cilium

Organism: Mus musculus
Source: Gene Ontology annotations
Aspect: biological process
Evidence codes: IBA biological aspect of ancestor; IMP mutant phenotype

A process in which a receptor is transported to, or maintained in, a location within a non-motile cilium.

Genes annotated directly (5):
- Ift80 (intraflagellar transport 80): acts upstream of or within, IMP (occurs in preosteoblast; has input Smo) PMID:26996322
- Tub (TUB bipartite transcription factor): acts upstream of or within, IMP (occurs in neuron; occurs in brain; has input Sstr3) PMID:23351594; IMP (occurs in neuron; occurs in brain; has input Mchr1) PMID:23351594; IMP PMID:24316073
- Bbip1 (BBSome interacting protein 1): acts upstream of or within, IMP PMID:24316073 | involved in, IBA
- Arl13b (ADP-ribosylation factor-like 13B): involved in, IBA
- Arl13a (ADP-ribosylation factor-like 13A): involved in, IBA

Identifier: GO:0097500
Parent terms: is a protein localization to non-motile cilium; is a protein localization to ciliary membrane
